Organism: Macaca mulatta
Source: Gene Ontology annotations
Aspect: cellular component
Evidence codes: IBA biological aspect of ancestor; IEA electronic annotation

Genes annotated directly (3):
- SNF8 (SNF8 subunit of ESCRT-II): part of, IEA; IBA
- VPS25 (vacuolar protein sorting 25 homolog): part of, IEA; IBA
- VPS36 (vacuolar protein sorting 36 homolog): part of, IEA; IBA

GO term: ESCRT II complex
An endosomal sorting complex required for transport and functions downstream of ESCRT I complex. It consists of the class E vacuolar protein sorting (Vps) proteins and is required for the membrane recruitment of ESCRT III complex and binds to ubiquitinated cargoes.
Identifier: GO:0000814
Parent terms: is a ESCRT complex; is a membrane protein complex; part of endosome membrane
